GO term: epinephrine binding
Species: Canis lupus familiaris
Database: Gene Ontology annotations
Description: Binding to epinephrine, a hormone produced by the medulla of the adrenal glands that increases heart activity, improves the power and prolongs the action of muscles, and increases the rate and depth of breathing. It is synthesized by the methylation of norepinephrine.
Identifier: GO:0051379
Synonyms: adrenaline binding
Parent terms: is a hormone binding; is a cation binding; is a catecholamine binding
Aspect: molecular function
Evidence codes: IBA biological aspect of ancestor; IEA electronic annotation

Genes annotated directly (2):
- DRD4 (dopamine receptor D4): enables, IEA
- RNLS (renalase, FAD dependent amine oxidase): enables, IEA

Genes annotated directly: enables, IBA; IEA (4):
ADRA2C, ADRB3, ADRA2A, ADRA2B
